HP_TEMPORAL_OPTIC_DISC_PALLOR
Homo sapiens, MSigDB 2026.2.Hs, Human Phenotype Ontology

Temporal optic disc pallor. A pale yellow discoloration of the temporal (lateral) portion of the optic disc. [https://orcid.org/0000-0002-0736-9199, PMID:19668477]

Exact source: HP:0012511

Members (10):
CLN3, CYP1B1, DNM1L, EFEMP1, MAG, MECR, MYOC, OPA1, PPIB, SAMD7
